Organism: Mus musculus
Source: Alliance of Genome Resources curated wild-type expression
Aspect: anatomical structure

Genes expressed here (3):
- Egr1 (early growth response 1): (TS23, RNA in situ) PMID:34003106
- Pecam1 (platelet/endothelial cell adhesion molecule 1): (TS23, immunohistochemistry) PMID:34003106
- Aif1 (allograft inflammatory factor 1): (TS23, immunohistochemistry) PMID:34003106

Structure: posterior semicircular canal mesenchyme
Identifier: EMAPA:17297
Parent terms: is a semicircular canal mesenchyme; part of posterior semicircular canal
